Organism: Saccharomyces cerevisiae S288C
Source: Saccharomyces Genome Database phenotype annotations

Genes whose perturbation gives this phenotype (6):
- FLR1 (Flr1p): null, classical genetics PMID:18086556
- PDR1 (drug-responsive transcription factor PDR1): null, classical genetics PMID:18086556
- RPN4 (stress-regulated transcription factor RPN4): null, classical genetics PMID:18086556
- TPO1 (polyamine transporter TPO1): null, classical genetics PMID:19440702
- YAP1 (DNA-binding transcription factor YAP1): null, classical genetics PMID:18086556
- YRR1 (Yrr1p): null, classical genetics PMID:18086556

Phenotype: resistance to chemicals: decreased (mancozeb)
Parent terms: is a resistance to chemicals: decreased
